# TG(18:3(6Z,9Z,12Z)/18:3(6Z,9Z,12Z)/20:3n6)

Organism: Homo sapiens
Source: Harmonizome dataset HMDB Metabolites of Enzymes
Set type: metabolite
Association: protein-metabolite associations by manual literature curation
Measurement: association by literature curation

Genes (34):
- LIPC (lipase C, hepatic type)
- APOA5 (apolipoprotein A5)
- CD36 (CD36 molecule (CD36 blood group))
- APOA1 (apolipoprotein A1)
- CES1 (carboxylesterase 1)
- APOA4 (apolipoprotein A4)
- CPT1B (carnitine palmitoyltransferase 1B)
- LIPF (lipase F, gastric type)
- CPT2 (carnitine palmitoyltransferase 2)
- LIPG (lipase G, endothelial type)
- PNLIPRP2 (pancreatic lipase related protein 2 (gene/pseudogene))
- MOGAT1 (monoacylglycerol O-acyltransferase 1)
- P4HB (prolyl 4-hydroxylase subunit beta)
- MOGAT2 (monoacylglycerol O-acyltransferase 2)
- LIPE (lipase E, hormone sensitive type)
- PLB1 (phospholipase B1)
- LIPA (lipase A, lysosomal acid type)
- SLC27A1 (solute carrier family 27 member 1)
- DGAT2 (diacylglycerol O-acyltransferase 2)
- APOE (apolipoprotein E)
- MTTP (microsomal triglyceride transfer protein)
- DGAT1 (diacylglycerol O-acyltransferase 1)
- PNLIP (pancreatic lipase)
- APOC3 (apolipoprotein C3)
- PNLIPRP1 (pancreatic lipase related protein 1)
- APOB (apolipoprotein B)
- LPL (lipoprotein lipase)
- PNPLA3 (patatin like domain 3, 1-acylglycerol-3-phosphate O-acyltransferase)
- MOGAT3 (monoacylglycerol O-acyltransferase 3)
- CPT1A (carnitine palmitoyltransferase 1A)
- MGLL (monoglyceride lipase)
- CETP (cholesteryl ester transfer protein)
- PNPLA4 (patatin like domain 4, phospholipase and triacylglycerol lipase)
- CEL (carboxyl ester lipase)

Link: http://www.hmdb.ca/metabolites/HMDB53071
